Organism: Homo sapiens
Source: miEAA, TAM Function precursor

microRNAs (4):
hsa-mir-200a hsa-mir-214 hsa-mir-34a hsa-mir-34c

microRNA set: Hepatic Stellate Cell Activation
